Organism: Drosophila melanogaster
Source: Alliance of Genome Resources disease annotations
Evidence codes: IEA electronic annotation

Associated genes (1):
- APC7 (Anaphase Promoting Complex subunit 7): implicated via orthology, IEA based on ANAPC7 (Hsa), Anapc7 (Mmu)

Disease: Ferguson-Bonni neurodevelopmental syndrome
A syndromic intellectual disability characterized by global developmental delay, impaired intellectual development, and hypotonia with early motor delay that has material basis in homozygous mutation in the ANAPC7 gene on chromosome 12q24.
Identifier: DOID:0070677
Synonyms: FERBON
Parent terms: is a autosomal recessive disease; is a syndromic intellectual disability; is a Muscle Hypotonia
